Organism: Homo sapiens
Source: miEAA, GO Annotations indirect mature

microRNAs (35):
hsa-miR-382-5p, hsa-miR-484, hsa-miR-26b-5p, hsa-miR-219b-3p, hsa-miR-328-3p, hsa-miR-10a-5p, hsa-miR-16-5p, hsa-miR-23a-3p, hsa-miR-7156-5p, hsa-miR-124-3p, hsa-miR-2116-5p, hsa-miR-15b-5p, hsa-miR-892a, hsa-miR-30a-5p, hsa-miR-4318, hsa-miR-615-3p, hsa-miR-4693-5p, hsa-miR-103a-3p, hsa-miR-4273, hsa-miR-22-5p, hsa-miR-1257, hsa-miR-539-5p, hsa-miR-219a-2-3p, hsa-miR-30d-5p, hsa-miR-377-3p,
hsa-miR-324-5p, hsa-miR-4677-5p, hsa-miR-23b-3p, hsa-miR-526b-5p, hsa-miR-375-3p, hsa-miR-10b-5p, hsa-miR-6739-3p, hsa-let-7e-5p, hsa-miR-3679-3p, hsa-miR-1-5p

microRNA set: dolichyl-diphosphooligosaccharide-protein glycotransferase activity (GO:0004579)
